Organism: Homo sapiens
Source: Enrichr library Orphanet Augmented 2021
Set type: genes associated with a disease
Resource: http://www.orphadata.org/

Genes (103):
- ZNF671 (zinc finger protein 671)
- ZNF25 (zinc finger protein 25)
- ZNF354C (zinc finger protein 354C)
- ZNF347 (zinc finger protein 347)
- EPM2AIP1 (EPM2A interacting protein 1)
- NDN (necdin, MAGE family member)
- DOCK10 (dedicator of cytokinesis 10)
- SATB1 (SATB homeobox 1)
- TSPOAP1 (TSPO associated protein 1)
- DOK6 (docking protein 6)
- TTBK2 (tau tubulin kinase 2)
- SECISBP2L (SECIS binding protein 2 like)
- GNG2 (G protein subunit gamma 2)
- PRKACB (protein kinase cAMP-activated catalytic subunit beta)
- ZNF667 (zinc finger protein 667)
- ZNF518B (zinc finger protein 518B)
- ZNF570 (zinc finger protein 570)
- NAP1L5 (nucleosome assembly protein 1 like 5)
- ZNF649 (zinc finger protein 649)
- ZNF615 (zinc finger protein 615)
- ZNF43 (zinc finger protein 43)
- ADD3 (adducin 3)
- VPS13C (vacuolar protein sorting 13 homolog C)
- ATP10A (ATPase phospholipid transporting 10A (putative))
- ZNF528 (zinc finger protein 528)
- PIK3R1 (phosphoinositide-3-kinase regulatory subunit 1)
- ZNF677 (zinc finger protein 677)
- ZNF154 (zinc finger protein 154)
- SMAD4 (SMAD family member 4)
- SYNE1 (spectrin repeat containing nuclear envelope protein 1)
- ATM (ATM serine/threonine kinase)
- ZBTB20 (zinc finger and BTB domain containing 20)
- ZNF470 (zinc finger protein 470)
- ZNF626 (zinc finger protein 626)
- SYT11 (synaptotagmin 11)
- GAS7 (growth arrest specific 7)
- MTMR9 (myotubularin related protein 9)
- ZNF264 (zinc finger protein 264)
- RORA (RAR related orphan receptor A)
- ZNF418 (zinc finger protein 418)
- CCSER2 (coiled-coil serine rich protein 2)
- GSPT2 (G1 to S phase transition 2)
- ZNF660 (zinc finger protein 660)
- LPAR6 (lysophosphatidic acid receptor 6)
- HOOK3 (hook microtubule tethering protein 3)
- GPX7 (glutathione peroxidase 7)
- ZNF737 (zinc finger protein 737)
- TCF4 (transcription factor 4)
- RIC3 (RIC3 acetylcholine receptor chaperone)
- ZNF781 (zinc finger protein 781 (pseudogene))
- ZNF577 (zinc finger protein 577)
- ZNF605 (zinc finger protein 605)
- PJA2 (praja ring finger ubiquitin ligase 2)
- ZNF135 (zinc finger protein 135)
- BLTP1 (bridge-like lipid transfer protein family member 1)
- ZFP82 (ZFP82 zinc finger protein)
- CARF (calcium responsive transcription factor)
- CYLD (CYLD lysine 63 deubiquitinase)
- PIK3C3 (phosphatidylinositol 3-kinase catalytic subunit type 3)
- ARHGEF9 (Cdc42 guanine nucleotide exchange factor 9)
- KLHL3 (kelch like family member 3)
- DNAJB14 (DnaJ heat shock protein family (Hsp40) member B14)
- CASD1 (CAS1 domain sialic acid O acetyltransferase 1)
- USP47 (ubiquitin specific peptidase 47)
- PCMTD1 (protein-L-isoaspartate (D-aspartate) O-methyltransferase domain containing 1)
- ZNF583 (zinc finger protein 583)
- ZNF880 (zinc finger protein 880)
- BEND5 (BEN domain containing 5)
- ZIK1 (zinc finger protein interacting with K protein 1)
- B3GALT2 (beta-1,3-galactosyltransferase 2)
- ZFP28 (ZFP28 zinc finger protein)
- MAGEH1 (MAGE family member H1)
- MICU3 (mitochondrial calcium uptake 3)
- AKT3 (AKT serine/threonine kinase 3)
- UBE3A (ubiquitin protein ligase E3A)
- WDR7 (WD repeat domain 7)
- ZNF415 (zinc finger protein 415)
- SNRPN (small nuclear ribonucleoprotein polypeptide N)
- ARMCX4 (armadillo repeat containing X-linked 4)
- ZNF549 (zinc finger protein 549)
- ZNF568 (zinc finger protein 568)
- SGCD (sarcoglycan delta)
- ZNF582 (zinc finger protein 582)
- FOXN3 (forkhead box N3)
- CNKSR2 (connector enhancer of kinase suppressor of Ras 2)
- NAP1L3 (nucleosome assembly protein 1 like 3)
- ZNF426 (zinc finger protein 426)
- HERC1 (HECT and RLD domain containing E3 ubiquitin protein ligase family member 1)
- ZNF542P (zinc finger protein 542, pseudogene)
- ZNF91 (zinc finger protein 91)
- CD200 (CD200 molecule)
- ANKRD12 (ankyrin repeat domain 12)
- FRY (FRY microtubule binding protein)
- LRRN3 (leucine rich repeat neuronal 3)
- ZNF844 (zinc finger protein 844)
- MINDY2 (MINDY lysine 48 deubiquitinase 2)
- CEP85L (centrosomal protein 85L)
- SNURF (SNRPN upstream open reading frame)
- BRD10 (bromodomain containing 10)
- ZNF141 (zinc finger protein 141)
- PNMA8B (PNMA family member 8B)
- CELF2 (CUGBP Elav-like family member 2)
- GPRASP1 (G protein-coupled receptor associated sorting protein 1)

Set: Angelman syndrome due to imprinting defect in 15q11-q13 ORPHA:411515
